positive regulation of wound healing, spreading of epidermal cells
Homo sapiens, Gene Ontology annotations

Any process that activates or increases the frequency, rate or extent of wound healing, spreading of epidermal cells.

Identifier: GO:1903691
Synonyms: up regulation of wound healing, spreading of epidermal cells; up-regulation of wound healing, spreading of epidermal cells; upregulation of wound healing, spreading of epidermal cells
Parent terms: is a positive regulation of cell migration; is a positive regulation of wound healing; is a regulation of wound healing, spreading of epidermal cells
Regulates: positively regulates wound healing, spreading of epidermal cells
Aspect: biological process
Evidence codes: IDA direct assay; IGI genetic interaction; IMP mutant phenotype

Genes annotated directly (6):
- MTOR (mechanistic target of rapamycin kinase): involved in, IMP PMID:27919618
- MIR221 (microRNA 221): involved in, IDA PMID:24269686
- FERMT2 (FERM domain containing kindlin 2): involved in, IMP (occurs in keratinocyte) PMID:21356350
- RREB1 (ras responsive element binding protein 1): involved in, IMP (occurs in mammary gland epithelial cell) PMID:18394891
- FERMT1 (FERM domain containing kindlin 1): involved in, IGI with FERMT2 (occurs in keratinocyte) PMID:21356350
- HTN1 (histatin 1): involved in, IDA PMID:28751526
